Gene list: Defective CHST6 causes MCDC1
Species: Homo sapiens
Database: Harmonizome dataset Reactome Pathways 2024
Link: https://reactome.org/PathwayBrowser/#/R-HSA-3656225
Set type: pathway
Association: protein-pathway associations from curated pathways
Measurement: association by literature curation

Genes (8):
- ACAN (aggrecan)
- CHST6 (carbohydrate sulfotransferase 6)
- FMOD (fibromodulin)
- KERA (keratocan)
- LUM (lumican)
- OGN (osteoglycin)
- OMD (osteomodulin)
- PRELP (proline and arginine rich end leucine rich repeat protein)
